Organism: Mus musculus
Source: Gene Ontology annotations
Aspect: molecular function
Evidence codes: IBA biological aspect of ancestor; IEA electronic annotation; ISO sequence orthology

Genes annotated directly (4):
- Slc36a1 (solute carrier family 36 (proton/amino acid symporter), member 1): enables, IEA; ISO
- Slc38a5 (solute carrier family 38, member 5): enables, IEA; ISO
- Slc6a14 (solute carrier family 6 (neurotransmitter transporter), member 14): enables, IBA; ISO
- Slc6a6 (solute carrier family 6 (neurotransmitter transporter, taurine), member 6): enables, IEA; ISO

Further genes annotated to more specific terms (15):
Slc6a19, Slc3a2, Slc36a3, Slc6a15, Sfxn1, Slc6a17, Slc1a4, Slc7a8, Slc36a2, Slc38a4, Slc38a2, Slc38a7, Slc36a4, Slc38a3, Slc38a1

GO term: alanine transmembrane transporter activity
Enables the transfer of alanine from one side of a membrane to the other. Alanine is 2-aminopropanoic acid.
Identifier: GO:0022858
Parent terms: is a neutral L-amino acid transmembrane transporter activity; is a carboxylic acid transmembrane transporter activity
Child terms with annotated genes: L-alanine transmembrane transporter activity (9); alanine:sodium symporter activity (7)
